Disease: leukodystrophy and cerebellar atrophy
Species: Rattus norvegicus
Database: Alliance of Genome Resources disease annotations
Description: A leukodystrophy characterized by neurodevelopmental defects, leukodystrophy, and cerebellar atrophy that has material basis in homozygous or compound heterozygous mutation in the LSM7 gene on chromosome 19p13.
Identifier: DOID:0070800
Synonyms: LDCA
Parent terms: is a autosomal recessive disease; is a leukodystrophy; is a cerebellar disease; is a Neurodevelopmental Disorders
Evidence codes: IEA electronic annotation

Associated genes (1):
- Lsm7 (LSM7 homolog, U6 small nuclear RNA and mRNA degradation associated): implicated via orthology, IEA based on LSM7 (Hsa)
